BIOCARTA_GLEEVEC_PATHWAY
Homo sapiens, MSigDB 2026.2.Hs, BioCarta pathways

Inhibition of Cellular Proliferation by Gleevec. The drug Gleevec (also known as imatinib mesylate or STI-571) was approved by the FDA in 2001 for the treatment of CML, chronic myeloid leukemia. While traditional cytotoxic cancer treatments such as chemotherapy or radiation therapy kill all dividing cells, Gleevec acts on a molecular target by a mechanism that is more specific to cancer cells. Traditional cytotoxic cancer agents have serious side effects such as nausea, weight loss, hair loss and severe fatigue that result from their lack of specificity in killing cells. Gleevec was designed as an inhibitor of a specific receptor associated with CML, and so produces less severe side effects than other cancer agents. CML is associated in most cases with a specific chromosomal defect, a translocation between chromosomes 9 and 22 that creates the Philadelphia chromosome. This translocation occurs at the site in the genome of a protein tyrosine kinase called abl, creating the abnormal bcr-abl protein, a fusion of the abl gene with another gene called bcr. The kinase activity of abl in the bcr-abl fusion is activated and unregulated, driving the uncontrolled cell growth observed in CML. White blood cells containing the bcr-abl mutation become able to proliferate in the absence of growth factors they normally require. Gleevec inhibits abl kinase activity, helping to reverse uncontrolled cell growth. Gleevec also inhibits the PDGF tyrosine kinase and the c-kit tyrosine kinase. There are a variety of cellular substrates of the bcr-abl kinase that may be involved in cellular transformation. Bcr-abl is associated with the cytoplasm as part of a large signaling complex. Some of the downstream factors in bcr-abl signaling include PI3 kinase/AKT and STAT transcription factors. The activation of bcr-abl also represses apoptosis through induction of anti-apoptosis factors such as Bad, allowing transformed cells to divide. JAK2 kinase activity appears to be one target of bcr-abl. Grb-2 phosphorylation by bcr-abl may play a role in down-regulation of tyrosine kinase signaling. STAT5 may be involved in the failure of apoptosis in bcr-abl cells. In addition to supporting the idea that cancer therapies targeting specific molecular targets should be efficacious with fewer side effects, Gleevec has also demonstrated that drugs inhibiting protein kinases can be developed successfully. Tyrosine kinases are important in a range of cellular processes, including other cancers, and will provide additional drug targets. Gleevec itself has already demonstrated potential in other cancers such as gastrointestinal stromal tumor that do not respond to existing treatments. Although Gleevec has produced very strong clinical responses in patients with early stage CML, patients with late stage disease have had an initial response followed by a relapse of drug resistant CML cells. Cancer cells in patients with Gleevec resistant cancer either had amplification of the bcr-abl gene, or mutation of a key amino acid involved in binding drug from threonine to isoleucine.

Members (23):
AKT1, JAK2, FOS, BAD, GRB2, PIK3CG, MYC, PIK3R1, STAT5A, MAP3K1, RAF1, CRKL, PIK3CA, STAT1, SOS1, MAPK3, BCR, HRAS, MAPK8, MAP2K4, STAT5B, JUN, MAP2K1
